# DDR2 (discoidin domain receptor tyrosine kinase 2)

Organism: Homo sapiens
Source: KEA3, The Kinase Library library
Content: substrates predicted from peptide-array kinase motifs

Predicted substrates (66):
ABI1, ABI2, ACE2, ACLY, ACTN1, ACTN2, ACTN4, AP2B1, BCR, CILK1, COX6C, CRIP1, CYSRT1, DCTN4, DSC2, EIF3I, ESYT1, ESYT2, FAT2, FLNB, FRMD4B, FRS2, GAK, GHR, GOLGA5,
GSDMD, GSTP1, HDLBP, HRH1, INPP4B, IRS1, IRS4, KCNN1, KIT, LAPTM5, MAK, MEGF10, MFAP1, N4BP3, NDFIP2, NOX4, PADI2, PARD3, PJA2, PLXDC2, PSMB4, PTPN11, PTPRF, RASA1, RPL31,
RPL8, SCAMP3, SH2D2A, SH2D3A, SIGLEC10, SLC20A1, SNRNP70, SYNCRIP, TENM3, TNS1, TRIM29, TTN, TUBGCP5, TXNIP, VHL, ZCCHC3
